# Jun (Jun proto-oncogene, AP-1 transcription factor subunit) (part 3 of 5)

Organism: Mus musculus
Source: TFLink, small- and large-scale evidence

Targets, continued:
Ifrd2, Ift122, Ift140, Ift172, Ift20, Ift22, Ift25, Ift27, Ift38, Ift43, Ift46, Ift52, Ift54, Ift56, Ift57, Ift70a1, Ift70a2, Ift70b, Ift74, Ift80, Ift81, Ift88, Iftap, Igbp1, Igbp1b,
Igdcc3, Igf1, Igf1r, Igf2, Igf2bp1, Igf2bp2, Igf2bp3, Igf2r, Igfbp1, Igfbp2, Igfbp3, Igfbp4, Igfbp6, Igfbpl1, Igfn1, Ighd1-1, Ighg2b, Ighg3, Ighmbp2, Ighv1-12, Ighv1-23, Ighv1-5, Ighv1-58, Ighv1-59, Ighv1-66,
Ighv1-67, Ighv1-69, Ighv1-80, Ighv1-9, Ighv12-3, Ighv14-3, Ighv14-4, Ighv5-9, Ighv5-9-1, Ighv6-3, Ighv6-4, Ighv6-7, Ighv7-2, Ighv8-5, Ighv9-1, Igk, Igkc, Igkv1-135, Igkv10-95, Igkv10-96, Igkv11-125, Igkv12-38, Igkv12-46, Igkv12-98, Igkv13-84,
Igkv14-100, Igkv14-111, Igkv14-130, Igkv16-104, Igkv19-93, Igkv2-109, Igkv2-112, Igkv3-12, Igkv3-4, Igkv3-7, Igkv4-58, Igkv4-80, Igkv8-28, Igkv9-123, Iglc2, Iglc4, Iglj2, Iglon5, Igsf1, Igsf10, Igsf11, Igsf21, Igsf3, Igsf5, Igsf6,
Igsf8, Igsf9, Igsf9b, Igtp, Iho1, Ik, Ikbip, Ikbkb, Ikbke, Ikbkg, Ikzf2, Ikzf3, Ikzf4, Ikzf5, Il10, Il10ra, Il10rb, Il11, Il11ra1, Il12a, Il12b, Il12rb1, Il12rb2, Il13, Il13ra2,
Il15, Il15ra, Il16, Il17a, Il17b, Il17c, Il17d, Il17ra, Il17rb, Il17rc, Il17rd, Il17re, Il18, Il18r1, Il18rap, Il19, Il1a, Il1b, Il1f9, Il1r1, Il1r2, Il1rap, Il1rl1, Il1rl2, Il1rn,
Il2, Il20, Il20ra, Il20rb, Il21r, Il22b, Il23a, Il23r, Il24, Il25, Il27, Il27ra, Il2ra, Il2rb, Il2rg, Il3, Il31, Il31ra, Il33, Il34, Il36a, Il3ra, Il4, Il4i1, Il4ra,
Il5, Il5ra, Il6, Il6ra, Il6st, Il7, Il7r, Il9, Ilf2, Ilf3, Ilk, Ilkap, Ilrun, Immp1l, Immp2l, Immt, Imp3, Imp4, Impa1, Impact, Impdh1, Impdh2, Impg2, Inafm1, Inafm2,
Inava, Inca1, Incenp, Inf2, Ing1, Ing2, Ing3, Ing4, Ing5, Inha, Inhba, Inhbb, Inhbe, Inhca, Inip, Inka1, Inka2, Inmt, Ino80, Ino80b, Ino80c, Ino80d, Ino80e, Inpp1, Inpp4a,
Inpp4b, Inpp5a, Inpp5b, Inpp5d, Inpp5e, Inpp5f, Inpp5j, Inpp5k, Inppl1, Ins1, Insc, Insig1, Insig2, Insl5, Insl6, Insr, Insyn1, Insyn2b, Ints1, Ints10, Ints11, Ints12, Ints13, Ints14, Ints2,
Ints3, Ints4, Ints5, Ints6, Ints6l, Ints7, Ints8, Ints9, Intu, Invs, Ip6k1, Ip6k2, Ipcef1, Ipmk, Ipo11, Ipo13, Ipo4, Ipo5, Ipo7, Ipo8, Ipo9, Ipp, Ippk, Iqank1, Iqcb1,
Iqcc, Iqce, Iqcf1, Iqcf3, Iqcg, Iqch, Iqcj, Iqck, Iqcm, Iqgap1, Iqgap2, Iqgap3, Iqschfp, Iqsec1, Iqsec2, Iqsec3, Iqub, Irag1, Irag2, Irak1, Irak1bp1, Irak2, Irak3, Irak4, Ireb2,
Irf1, Irf2, Irf2bp1, Irf2bp2, Irf2bpl, Irf3, Irf4, Irf5, Irf6, Irf7, Irf8, Irf9, Irgm1, Irgm2, Irgq, Irs2, Irs4, Irx2, Irx3, Irx4, Irx6, Isca1, Isca2, Iscu, Isg15,
Isg20, Isg20l2, Isl1, Isl2, Islr, Islr2, Ism1, Isoc1, Isoc2a, Isoc2b, Ist1, Isy1, Isyna1, Itch, Itfg1, Itfg2, Itga1, Itga10, Itga11, Itga2b, Itga3, Itga4, Itga5, Itga6, Itga8,
Itga9, Itgad, Itgal, Itgam, Itgav, Itgax, Itgb1, Itgb1bp1, Itgb1bp2, Itgb2, Itgb2l, Itgb3, Itgb3bp, Itgb4, Itgb5, Itgb6, Itgb7, Itgb8, Itgbl1, Itih1, Itih2, Itih3, Itih4, Itih5, Itk,
Itm2a, Itm2b, Itm2c, Itpa, Itpk1, Itpka, Itpkb, Itpkc, Itpr1, Itpr2, Itpr3, Itprid1, Itprid2, Itprip, Itpripl1, Itpripl2, Itsn1, Itsn2, Ivd, Ivl, Ivns1abp, Iws1, Izumo1, Izumo1r, Izumo3,
Izumo4, Jade1, Jade2, Jade3, Jag1, Jagn1, Jak1, Jak2, Jak3, Jakmip1, Jakmip2, Jakmip3, Jam2, Jam3, Jaml, Jarid2, Jazf1, Jcad, Jchain, Jdp2, Jhy, Jkamp, Jkampl, Jmjd1c, Jmjd4,
Jmjd6, Jmjd7, Jmjd8, Jmy, Josd1, Josd2, Jph1, Jph2, Jph3, Jph4, Jpt1, Jpt2, Jrk, Jrkl, Jsrp1, Jtb, Jun, Junb, Jund, Jup, Kalrn, Kank1, Kank2, Kank3, Kank4,
Kansl1, Kansl1l, Kansl2, Kansl3, Kantr, Kars1, Kash5, Kat14, Kat2a, Kat2b, Kat5, Kat6a, Kat6b, Kat7, Kat8, Katna1, Katnal1, Katnal2, Katnb1, Katnbl1, Katnip, Kazald1, Kazn, Kbtbd11, Kbtbd12,
Kbtbd2, Kbtbd3, Kbtbd4, Kbtbd6, Kbtbd7, Kbtbd8, Kcmf1, Kcna1, Kcna10, Kcna2, Kcna3, Kcna4, Kcna5, Kcna6, Kcna7, Kcnab1, Kcnab2, Kcnab3, Kcnb1, Kcnc1, Kcnc2, Kcnc3, Kcnd1, Kcnd2, Kcnd3,
Kcne2, Kcne3, Kcnf1, Kcng1, Kcng2, Kcng3, Kcng4, Kcnh1, Kcnh2, Kcnh3, Kcnh4, Kcnh8, Kcnip1, Kcnip2, Kcnip3, Kcnip4, Kcnj1, Kcnj10, Kcnj11, Kcnj12, Kcnj13, Kcnj15, Kcnj16, Kcnj2, Kcnj4,
Kcnj5, Kcnj8, Kcnk10, Kcnk12, Kcnk13, Kcnk15, Kcnk16, Kcnk18, Kcnk2, Kcnk4, Kcnk5, Kcnk6, Kcnk7, Kcnma1, Kcnmb2, Kcnmb4, Kcnn2, Kcnn3, Kcnn4, Kcnq1, Kcnq2, Kcnq3, Kcnq5, Kcns1, Kcns3,
Kcnt1, Kcnu1, Kcp, Kctd1, Kctd10, Kctd11, Kctd12, Kctd12b, Kctd13, Kctd14, Kctd15, Kctd16, Kctd17, Kctd18, Kctd19, Kctd2, Kctd20, Kctd21, Kctd3, Kctd4, Kctd5, Kctd6, Kctd7, Kctd8, Kctd9,
Kdelr1, Kdelr2, Kdelr3, Kdg4, Kdm1a, Kdm1b, Kdm2b, Kdm3a, Kdm3b, Kdm4a, Kdm4b, Kdm4c, Kdm4d, Kdm5a, Kdm5b, Kdm5c, Kdm6a, Kdm6b, Kdm7a, Kdm8, Kdr, Kdsr, Keap1, Kera, Khdc1b,
Khdc3, Khdc4, Khdrbs1, Khdrbs2, Khk, Khnyn, Khsrp, Kiaa0100, Kiaa0895, Kiaa1522, Kidins220, Kif11, Kif12, Kif13a, Kif13b, Kif14, Kif15, Kif16b, Kif17, Kif18a, Kif18b, Kif19a, Kif19b, Kif1a, Kif1b,
Kif1c, Kif20a, Kif20b, Kif21a, Kif21b, Kif22, Kif23, Kif24, Kif26a, Kif26b, Kif2a, Kif2c, Kif3a, Kif3b, Kif3c, Kif4, Kif5b, Kif5c, Kif6, Kif7, Kif9, Kifap3, Kifbp, Kifc1, Kifc2,
Kifc3, Kifc5b, Kin, Kirrel1, Kirrel3, Kiss1, Kiss1r, Kit, Kitl, Kiz, Klc1, Klc2, Klc3, Klc4, Klf10, Klf11, Klf12, Klf13, Klf15, Klf16, Klf17, Klf2, Klf3, Klf4, Klf5,
Klf7, Klf8, Klf9, Klhdc1, Klhdc10, Klhdc2, Klhdc3, Klhdc4, Klhdc7a, Klhdc7b, Klhdc8a, Klhdc8b, Klhdc9, Klhl1, Klhl10, Klhl11, Klhl12, Klhl13, Klhl15, Klhl17, Klhl18, Klhl2, Klhl20, Klhl21, Klhl22,
Klhl23, Klhl24, Klhl25, Klhl26, Klhl28, Klhl30, Klhl32, Klhl33, Klhl35, Klhl36, Klhl38, Klhl4, Klhl40, Klhl41, Klhl42, Klhl6, Klhl7, Klhl8, Klhl9, Klk10, Klk11, Klk12, Klk1b1, Klk1b11, Klk1b16,
Klk1b22, Klk1b4, Klk1b8, Klk9, Klkb1, Klra17, Klra2, Klra3, Klra5, Klra8, Klrb1a, Klrb1b, Klrb1c, Klrb1f, Klrd1, Klre1, Klrg2, Klri1, Klrk1, Kmo, Kmt2a, Kmt2b, Kmt2d, Kmt2e, Kmt5a,
Kmt5b, Kmt5c, Kndc1, Knl1, Knop1, Knstrn, Kntc1, Kplce, Kpna1, Kpna2, Kpna3, Kpna4, Kpna6, Kpna7, Kpnb1, Kptn, Krabd3, Kras, Krcc1, Kremen1, Kri1, Krit1, Krr1, Krt10, Krt12,
Krt13, Krt14, Krt16, Krt18, Krt19, Krt20, Krt222, Krt23, Krt25, Krt27, Krt32, Krt33a, Krt35, Krt4, Krt42, Krt5, Krt6a, Krt7, Krt73, Krt78, Krt8, Krt80, Krt82, Krt83, Krt86,
Krt87, Krt9, Krt90, Krtap1-5, Krtap10-27, Krtap10-34, Krtap10-4, Krtap12-1, Krtap12-21, Krtap2-22, Krtap20-20, Krtap22-2, Krtap26-1, Krtap28-13, Krtap29-1, Krtap31-2, Krtap4-25, Krtap4-27, Krtap4-7, Krtap5-21, Krtap5-4, Krtap5-5, Krtap6-6, Krtap9-1, Krtcap2,
Krtcap3, Krtdap, Ksr1, Kti12, Ktn1, Kxd1, Ky, Kyat1, Kyat3, Kynu, L1cam, L1td1, L2hgdh, L3hypdh, L3mbtl1, L3mbtl2, L3mbtl3, L3mbtl4, Lacc1, Lactb, Lactb2, Lad1, Lag3, Lage3, Lair1,
Lama2, Lama3, Lama4, Lama5, Lamb1, Lamb2, Lamb3, Lamc1, Lamc2, Lamc3, Lamp1, Lamp2, Lamp5, Lamtor1, Lamtor2, Lamtor3, Lamtor4, Lamtor5, Lancl1, Lancl2, Lancl3, Lap3, Laptm4a, Laptm4b, Laptm5,
Large1, Large2, Larp1, Larp1b, Larp4, Larp4b, Larp6, Larp7, Lars1, Lars2, Las1l, Lasp1, Lat, Lat2, Lats1, Lats2, Lax1, Layn, Lbh, Lbhd1, Lbp, Lbr, Lbx1, Lbx2, Lca5,
Lca5l, Lcat, Lce1a1, Lce1c, Lce1d, Lce1f, Lce1g, Lce1j, Lce1l, Lce3a, Lce3f, Lce6a, Lck, Lclat1, Lcmt1, Lcmt2, Lcn12, Lcn2, Lcn3, Lcn4, Lcn5, Lcn6, Lcn8, Lcor, Lcorl,
Lcp1, Lcp2, Lct, Lctl, Ldaf1, Ldah, Ldb1, Ldb2, Ldb3, Ldc1, Ldha, Ldhb, Ldhd, Ldlr, Ldlrad2, Ldlrad3, Ldlrad4, Ldlrap1, Lef1, Leg1, Lekr1, Lelp1, Lemd1, Lemd2, Lemd3,
Lenep, Leng1, Leng8, Leng9, Leo1, Lepr, Leprot, Leprotl1, Letm1, Letm2, Letmd1, Lfng, Lgals1, Lgals12, Lgals2, Lgals3, Lgals3bp, Lgals4, Lgals7, Lgals8, Lgals9, Lgalsl, Lgi1, Lgi2, Lgi3,
Lgi4, Lgmn, Lgr4, Lgr5, Lgr6, Lhb, Lhfpl2, Lhfpl3, Lhfpl4, Lhfpl6, Lhfpl7, Lhpp, Lhx1, Lhx2, Lhx3, Lhx4, Lhx6, Lhx9, Lias, Liat1, Lif, Lifr, Lig1, Lig3, Lig4,
Lilra5, Lilra6, Lilrb4a, Lilrb4b, Lima1, Limch1, Limd1, Limd2, Lime1, Limk1, Limk2, Lims1, Lims2, Lin28a, Lin37, Lin52, Lin54, Lin7b, Lin7c, Lin9, Lingo1, Lingo2, Lingo3, Lins1, Lipa,
Lipg, Liph, Lipk, Lipm, Lipn, Lipt1, Lipt2, Litaf, Litafd, Lix1, Lix1l, Llgl1, Llgl2, Llph, Lman1, Lman1l, Lman2, Lman2l, Lmbr1, Lmbr1l, Lmbrd1, Lmbrd2, Lmcd1, Lmf1, Lmf2,
Lmln, Lmna, Lmnb1, Lmnb2, Lmntd1, Lmo1, Lmo2, Lmo3, Lmo4, Lmo7, Lmod1, Lmod2, Lmod3, Lmtk2, Lmtk3, Lnpep, Lnpk, Lnx1, Lnx2, Lonp1, Lonp2, Lonrf1, Lonrf2, Lonrf3, Loricrin,
Lox, Loxhd1, Loxl1, Loxl3, Lpar1, Lpar2, Lpar3, Lpar4, Lpar5, Lpar6, Lpcat1, Lpcat2, Lpcat3, Lpcat4, Lpgat1, Lpin1, Lpin2, Lpin3, Lpl, Lpo, Lpp, Lpxn, Lratd2, Lrba, Lrch1,
Lrch3, Lrch4, Lrfn3, Lrfn4, Lrfn5, Lrguk, Lrif1, Lrig1, Lrig2, Lrig3, Lrit1, Lrmda, Lrp1, Lrp10, Lrp11, Lrp12, Lrp1b, Lrp2, Lrp2bp, Lrp3, Lrp4, Lrp5, Lrp6, Lrp8, Lrpap1,
Lrpprc, Lrr1, Lrrc1, Lrrc10, Lrrc10b, Lrrc14, Lrrc14b, Lrrc15, Lrrc2, Lrrc20, Lrrc23, Lrrc24, Lrrc25, Lrrc27, Lrrc28, Lrrc30, Lrrc31, Lrrc32, Lrrc34, Lrrc36, Lrrc37, Lrrc37a, Lrrc39, Lrrc3c, Lrrc4,
Lrrc40, Lrrc41, Lrrc42, Lrrc43, Lrrc45, Lrrc46, Lrrc47, Lrrc49, Lrrc4b, Lrrc51, Lrrc56, Lrrc57, Lrrc58, Lrrc59, Lrrc61, Lrrc63, Lrrc66, Lrrc7, Lrrc71, Lrrc72, Lrrc73, Lrrc74b, Lrrc75a, Lrrc75b, Lrrc78,
Lrrc8a, Lrrc8b, Lrrc8c, Lrrc8d, Lrrc8e, Lrrc9, Lrrcc1, Lrrd1, Lrrfip1, Lrrfip2, Lrriq1, Lrriq3, Lrriq4, Lrrk1, Lrrk2, Lrrn4, Lrrn4cl, Lrrtm2, Lrsam1, Lrtm1, Lrtm2, Lrwd1, Lsamp, Lsg1, Lsm1,
Lsm10, Lsm11, Lsm12, Lsm14a, Lsm14b, Lsm2, Lsm3, Lsm4, Lsm5, Lsm6, Lsm7, Lsm8, Lsmem1, Lsp1, Lsr, Lss, Lst1, Lta4h, Ltb, Ltb4r2, Ltbp1, Ltbp2, Ltbp4, Ltbr, Ltc4s,
Ltf, Ltn1, LTO1, Ltv1, Luc7l, Luc7l2, Luc7l3, Lum, Lurap1, Luzp1, Lvrn, Lxn, Ly6d, Ly6e, Ly6g5b, Ly6g6c, Ly6g6d, Ly6g6e, Ly6g6f, Ly6i, Ly75, Ly9, Ly96, Lyar, Lyg1,
Lyl1, Lyn, Lynx1, Lypd1, Lypd3, Lypd4, Lypd8, Lypd8l, Lypla1, Lypla2, Lyplal1, Lyrm1, Lyrm2, Lyrm4, Lyrm7, Lyrm9, Lyset, Lysmd1, Lysmd2, Lysmd3, Lysmd4, Lyst, Lyve1, Lyz2, Lyzl1,
Lyzl4, Lyzl6, Lzic, Lztfl1, Lztr1, Lzts1, Lzts2, Lzts3, M1ap, M6pr, Mab21l1, Mab21l3, Mab21l4, Macc1, Macf1, Macir, Maco1, Macrod1, Macrod2, Macroh2a1, Macroh2a2, Mad1l1, Mad2l1, Mad2l1bp, Mad2l2,
Madcam1, Madd, Maea, Maf, Maf1, Mafa, Mafb, Maff, Mafg, Mafk, Mageb3, Maged1, Maged2, Mageh1, Magi1, Magi2, Magi3, Magoh, Magohb, Maip1, Mak, Mak16, Mal, Mal2, Mall,
Malsu1, Malt1, Mamdc4, Maml1, Maml2, Maml3, Mamld1, Mamstr, Man1a, Man1a2, Man1b1, Man1c1, Man2a1, Man2a2, Man2b1, Man2b2, Man2c1, Manba, Manbal, Manea, Maneal, Manf, Mansc1, Maoa, Map10,
Map1a, Map1b, Map1lc3a, Map1lc3b, Map1s, Map2, Map2k1, Map2k2, Map2k3, Map2k4, Map2k5, Map2k6, Map2k7, Map3k1, Map3k10, Map3k11, Map3k12, Map3k14, Map3k15, Map3k2, Map3k20, Map3k21, Map3k3, Map3k4, Map3k5,
Map3k6, Map3k7, Map3k7cl, Map3k8, Map3k9, Map4, Map4k1, Map4k2, Map4k3, Map4k4, Map4k5, Map6, Map6d1, Map7, Map7d1, Map7d2, Map9, Mapda, Mapk1, Mapk10, Mapk11, Mapk14, Mapk15, Mapk1ip1, Mapk1ip1l,
Mapk3, Mapk4, Mapk6, Mapk7, Mapk8, Mapk8ip1, Mapk8ip2, Mapk8ip3, Mapk9, Mapkap1, Mapkapk2, Mapkapk3, Mapkapk5, Mapkbp1, Mapre1, Mapre2, Mapre3, Mapt, Marchf1, Marchf10, Marchf11, Marchf2, Marchf3, Marchf4, Marchf5,
Marchf6, Marchf7, Marchf8, Marcks, Marcksl1, Marco, Marf1, Mark1, Mark2, Mark3, Mark4, Mars1, Mars2, Marveld1, Marveld2, Mas1, Maskbp3, Masp1, Masp2, Mast1, Mast2, Mast3, Mast4, Mastl, Mat2a,
Mat2b, Matcap1, Matk, Matn2, Matn3, Matn4, Matr3, Mau2, Mavs, Max, Mb, Mb21d2, Mbd2, Mbd3, Mbd4, Mbd5, Mbd6, Mbip, Mbl2, Mblac1, Mblac2, Mbnl1, Mbnl2, Mbnl3, Mboat1,
Mboat2, Mboat7, Mbp, Mbtd1, Mbtps1, Mbtps2, Mc1r, Mc4r, Mc5r, Mcam, Mcat, Mcc, Mccc1, Mccc2, Mcee, Mcemp1, Mcf2l, Mcfd2, Mchr1, Mcidas, Mcl1, Mcm10, Mcm2, Mcm3, Mcm3ap,
Mcm4, Mcm6, Mcm7, Mcm8, Mcm9, Mcmbp, Mcoln1, Mcoln2, Mcoln3, Mcph1, Mcpt2, Mcpt4, Mcpt8, Mcrip1, Mcrip2, Mcrs1, Mctp1, Mctp2, Mcts1, Mcts2, Mcu, Mcub, Mcur1, Mdc1, Mdfi,
Mdfic, Mdfic2, Mdga1, Mdga2, Mdh1, Mdh1b, Mdh2, Mdk, Mdm2, Mdm4, Mdn1, Mdp1, Me1, Me2, Me3, Mea1, Meaf6, Meak7, Mecom, Mecp2, Mecr, Med1, Med10, Med11, Med12,
Med12l, Med13, Med13l, Med14, Med15, Med16, Med17, Med18, Med19, Med20, Med21, Med22, Med24, Med25, Med26, Med27, Med28, Med29, Med30, Med31, Med4, Med6, Med7, Med8, Med9,
Medag, Mef2a, Mef2b, Mef2c, Mef2d, Mefv, Megf10, Megf11, Megf6, Megf8, Megf9, Meig1, Meiob, Meiosin, Meis1, Meis2, Meis3, Melk, Meltf, Memo1, Men1, Meox1, Meox2, Mep1a, Mepce,
Mertk, Mesd, Mest, Met, Metap1, Metap1d, Metap2, Methig1, Metrn, Metrnl, Mettl1, Mettl13, Mettl14, Mettl15, Mettl16, Mettl17, Mettl18, Mettl2, Mettl21a, Mettl21e, Mettl22, Mettl23, Mettl25, Mettl25b, Mettl26,
Mettl27, Mettl28, Mettl3, Mettl4, Mettl5, Mettl6, Mettl8, Mettl9, Mex3a, Mex3b, Mex3c, Mex3d, Mfap1a, Mfap1b, Mfap3, Mfap3l, Mfap5, Mff, Mfge8, Mfhas1, Mfn1, Mfn2, Mfng, Mfrp, Mfsd1,
Mfsd11, Mfsd12, Mfsd2a, Mfsd2b, Mfsd6, Mfsd6l, Mfsd8, Mga, Mgam, Mgarp, Mgat1, Mgat2, Mgat3, Mgat4a, Mgat4b, Mgat4c, Mgat4d, Mgat4f, Mgat5, Mgat5b, Mgl2, Mgll, Mgme1, Mgmt, Mgp,
Mgrn1, Mgst1, Mgst2, Mgst3, Mia, Mia2, Mia3, Mib1, Mib2, Mical1, Mical2, Micall1, Micall2, Micos10, Micos13, Micu1, Micu2, Micu3, Mid1, Mid1ip1, Mid2, Mideas, Midn, Mief1, Mief2,
Mien1, Mier1, Mier2, Mier3, Mif, Mif4gd, Miga1, Miga2, Miip, Milr1, Mims1, Mims2, Minar1, Minar2, Mindy1, Mindy2, Mindy3, Mindy4, Mindy4b-ps, Mink1, Minpp1, Mios, Miox, Mip, Mipep,
Mipol1, Mis12, Mis18a, Mis18bp1, Misfa, Misp, Misp3, Mitd1, Mitf, Mix23, Mixl1, Mki67, Mkks, Mkln1, Mknk1, Mknk2, Mkrn1, Mkrn2, Mkrn3, Mks1, Mkx, Mlana, Mlc1, Mlec, Mlf1,
Mlf2, Mlh1, Mlh3, Mlip, Mlkl, Mllt1, Mllt10, Mllt11, Mllt3, Mllt6, Mlph, Mlst8, Mlx, Mlxip, Mlxipl, Mlycd, Mmaa, Mmab, Mmachc, Mmadhc, Mmd, Mme, Mmel1, Mmgt1, Mmgt2,
Mmp10, Mmp11, Mmp12, Mmp13, Mmp14, Mmp15, Mmp17, Mmp19, Mmp1a, Mmp1b, Mmp2, Mmp23, Mmp24, Mmp25, Mmp27, Mmp28, Mmp3, Mmp7, Mmp8, Mmp9, Mms19, Mms22l, Mmut, Mn1, Mnat1,
Mnd1, Mndal, Mnmip1, Mns1, Mnt, Mnx1, Moap1, Mob1a, Mob1b, Mob2, Mob3a, Mob3b, Mob3c, Mob4, Mocos, Mocs1, Mocs2, Mocs3, Mogat1, Mogat2, Mogs, Mok, Mon1a, Mon1b, Mon2,
Morc1, Morc2a, Morc3, Morc4, Morf4l1, Morf4l2, Morn1, Morn2, Morn3, Morn4, Morn5, Mosmo, Mospd1, Mospd2, Mospd3, Mov10, Mov10l1, Moxd1, Mpc1, Mpc2, Mpdu1, Mpdz, Mpg, Mphosph10, Mphosph6,
Mphosph8, Mphosph9, Mpi, Mpig6b, Mplkip, Mplkipl1, Mpnd, Mpo, Mpp1, Mpp2, Mpp3, Mpp4, Mpp7, Mppe1, Mpped1, Mpped2, Mprip, Mpst, Mpv17, Mpv17l, Mpv17l2, Mpz, Mpzl1, Mpzl2, Mpzl3,
Mr1, Mrap, Mras, Mrc1, Mrc2, Mre11a, Mreg, Mrfap1, Mrgbp, Mrgprb2, Mrgprb8, Mrgpre, Mrgprf, Mrgprg, Mrgprx2, Mri1, Mrm1, Mrm2, Mrm3, Mrnip, Mro, Mroh1, Mroh2a, Mroh3, Mroh5,
Mroh6, Mroh7, Mroh8, Mrpl1, Mrpl10, Mrpl11, Mrpl12, Mrpl13, Mrpl14, Mrpl15, Mrpl16, Mrpl17, Mrpl18, Mrpl19, Mrpl2, Mrpl20, Mrpl21, Mrpl22, Mrpl23, Mrpl24, Mrpl27, Mrpl28, Mrpl3, Mrpl30, Mrpl32,
Mrpl33, Mrpl34, Mrpl35, Mrpl36, Mrpl37, Mrpl38, Mrpl39, Mrpl4, Mrpl40, Mrpl41, Mrpl42, Mrpl43, Mrpl44, Mrpl45, Mrpl46, Mrpl47, Mrpl48, Mrpl49, Mrpl50, Mrpl51, Mrpl52, Mrpl53, Mrpl54, Mrpl55, Mrpl57,
Mrpl58, Mrpl9, Mrps10, Mrps11, Mrps12, Mrps14, Mrps15, Mrps16, Mrps17, Mrps18a, Mrps18b, Mrps18c, Mrps2, Mrps21, Mrps22, Mrps23, Mrps24, Mrps25, Mrps26, Mrps27, Mrps28, Mrps30, Mrps31, Mrps33, Mrps34,
Mrps35, Mrps5, Mrps6, Mrps7, Mrps9, Mrrf, Mrs2, Mrtfa, Mrtfb, Mrto4, Ms4a1, Ms4a10, Ms4a12, Ms4a13, Ms4a18, Ms4a19, Ms4a20, Ms4a3, Ms4a4a, Ms4a4b, Ms4a4c, Ms4a5, Ms4a6b, Ms4a6c, Ms4a6d,
Ms4a7, Ms4a8a, Msantd1, Msantd2, Msh2, Msh3, Msh4, Msh5, Msh6, Msi1, Msi2, Msl1, Msl2, Msl3, Msl3l2, Msln, Mslnl, Msmb, Msmo1, Msn, Msr1, Msra, Msrb1, Msrb2, Msrb3,
Mst1, Mst1r, Msto1, Msx1, Msx2, Mt-Cyb, Mt1, Mt2, Mt3, Mt4, Mta1, Mta2, Mta3, Mtap, Mtarc1, Mtarc2, Mtbp, Mtch1, Mtch2, Mtcl1, Mtcl2, Mtcl3, Mtco1, Mtco2, Mtcp1,
Mtdh, Mterf1a, Mterf2, Mterf3, Mterf4, Mtf1, Mtf2, Mtfmt, Mtfp1, Mtfr1, Mtfr1l, Mtfr2, Mtg1, Mtg2, Mthfd1, Mthfd1l, Mthfd2, Mthfd2l, Mthfr, Mthfs, Mthfsd, Mthfsl, Mtif2, Mtif3, Mtln,
Mtm1, Mtmr1, Mtmr10, Mtmr11, Mtmr12, Mtmr14, Mtmr2, Mtmr3, Mtmr4, Mtmr6, Mtmr7, Mtmr9, Mtnap1, Mtnd1, Mtnd2, Mtnd3, Mtnd4, Mtnd4l, Mtnd5, Mtnd6, Mtnr1a, Mtnr1b, Mto1, Mtor, Mtpap,
Mtpn, Mtr, Mtres1, Mtrex, Mtrf1, Mtrf1l, Mtrr, Mtss1, Mtss2, Mttp, Mturn, Mtus1, Mtus2, Mtx1, Mtx2, Mtx3, Muc1, Muc13, Muc15, Muc17, Muc19, Muc2, Muc20, Muc4, Muc5b,
Muc6, Mul1, Mup4, Mus81, Musk, Mustn1, Mutyh, Mvb12a, Mvb12b, Mvd, Mvk, Mvp, Mx1, Mx2, Mxd1, Mxd3, Mxd4, Mxi1, Mxra7, Mxra8, Myadm, Myadml2, Myb, Mybbp1a, Mybl2,
Mybpc1, Mybpc2, Mybpc3, Mybph, Mybphl, Myc, Mycbp, Mycbp2, Mycbpap, Mycl, Mycn, Myd88, Mydgf, Myef2, Myf5, Myg1, Myh1, Myh10, Myh13, Myh14, Myh3, Myh6, Myh7, Myh7b, Myh9,
Myl1, Myl10, Myl12a, Myl12b, Myl2, Myl3, Myl4, Myl6, Myl6b, Myl7, Mylip, Mylk, Mylk2, Mylk3, Mylk4, Mylpf, Mymk, Mynn, Myo10, Myo15a, Myo15b, Myo16, Myo18a, Myo18b, Myo19,
Myo1b, Myo1c, Myo1d, Myo1e, Myo1f, Myo1g, Myo1h, Myo3a, Myo3b, Myo5a, Myo5b, Myo5c, Myo6, Myo7a, Myo9a, Myo9b, Myocd, Myod1, Myof, Myog, Myom2, Myom3, Myorg, Myoz2, Myoz3,
Mypn, Mypop, Myrf, Myrip, Mysm1, Myt1, Myzap, Mzb1, Mzf1, Mzt1, Mzt2, N4bp1, N4bp2, N4bp2l1, N4bp2l2, N4bp3, Naa10, Naa12, Naa15, Naa16, Naa20, Naa25, Naa30, Naa35, Naa38,
Naa40, Naa50, Naa60, Naa80, Naaa, Naaladl2, Nab1, Nab2, Nabp1, Nabp2, Nacad, Nacc1, Nacc2, Nadk, Nadk2, Nadsyn1, Nae1, Naf1, Naga, Nagk, Naglu, Nagpa, Nags, Naif1, Naip1,
Naip2, Naip5, Naip6, Nalcn, Nalf1, Nampt, Nanos1, Nanos2, Nanp, Nans, Nap1l1, Nap1l2, Nap1l4, Napa, Napb, Napepld, Napg, Naprt, Napsa, Narf, Nars1, Nars2, Nasp, Nat10, Nat14,
Nat2, Nat3, Nat8f1, Nat8f3, Nat8f5, Nat8l, Nat9, Natd1, Nav1, Nav2, Nav3, Naxd, Naxe, Nbas, Nbdy, Nbea, Nbeal1, Nbeal2, Nbl1, Nbn, Nbr1, Ncald, Ncam1, Ncam2, Ncan,
Ncapd2, Ncapg, Ncapg2, Ncaph, Ncaph2, Ncbp1, Ncbp2, Ncbp2as2, Ncbp3, Nccrp1, Ncdn, Nceh1, Ncf1, Ncf2, Ncf4, Nck1, Nck2, Nckap1, Nckap1l, Nckap5, Nckap5l, Nckipsd, Ncln, Ncmap, Ncoa1,
Ncoa2, Ncoa4, Ncoa5, Ncoa6, Ncoa7, Ncor2, Ncs1, Ncstn, Ndc1, Ndc80, Nde1, Ndel1, Ndfip1, Ndfip2, Ndn, Ndnf, Ndor1, Ndrg1, Ndrg2, Ndrg3, Ndrg4, Ndst2, Ndst3, Ndst4, Ndufa1,
Ndufa10, Ndufa11, Ndufa12, Ndufa13, Ndufa2, Ndufa3, Ndufa5, Ndufa6, Ndufa7, Ndufa8, Ndufa9, Ndufab1, Ndufaf1, Ndufaf2, Ndufaf3, Ndufaf4, Ndufaf5, Ndufaf6, Ndufaf7, Ndufaf8, Ndufb10, Ndufb2, Ndufb3, Ndufb4, Ndufb5,
Ndufb6, Ndufb7, Ndufb8, Ndufb9, Ndufc1, Ndufc2, Ndufs1, Ndufs2, Ndufs3, Ndufs4, Ndufs5, Ndufs6, Ndufs7, Ndufs8, Ndufv1, Ndufv2, Ndufv3, Neb, Nebl, Necab1, Necab2, Necab3, Necap1, Necap2, Nectin1,
Nectin2, Nectin3, Nectin4, Nedd1, Nedd4, Nedd4l, Nedd8, Nedd9, Nefl, Nefm, Negr1, Neil1, Neil2, Neil3, Nek1, Nek10, Nek11, Nek2, Nek3, Nek4, Nek6, Nek7, Nek8, Nek9, Nelfa,
Nelfb, Nelfcd, Nelfe, Nell1, Nell2, Nemf, Nemp1, Nemp2, Nepn, Nes, Net1, Neu1, Neu2, Neu3, Neurl1a, Neurl1b, Neurl2, Neurl3, Neurl4, Neurod1, Neurod6, Neurog1, Neurog3, Nexmif, Nexn,
Nf1, Nf2, Nfam1, Nfasc, Nfat5, Nfatc2, Nfatc2ip, Nfatc3, Nfatc4, Nfe2l1, Nfe2l2, Nfia, Nfib, Nfic, Nfil3, Nfix, Nfkb1, Nfkb2, Nfkbia, Nfkbib, Nfkbid, Nfkbie, Nfkbil1, Nfkbiz, Nfrkb,
Nfs1, Nfu1, Nfx1, Nfxl1, Nfya, Nfyb, Nfyc, Ngb, Ngdn, Ngef, Ngf, Ngly1, Ngrn, Nhej1, Nherf1, Nherf2, Nhlh1, Nhlrc1, Nhlrc2, Nhlrc3, Nhlrc4, Nhp2, Nhsl1, Nhsl2, Niban1,
Niban2, Niban3, Nicn1, Nicol1, Nid2, Nif3l1, Nifk, Nim1k, Nin, Ninj1, Ninj2, Ninl, Nip7, Nipa2, Nipal1, Nipal2, Nipal3, Nipal4, Nipbl, Nipsnap1, Nipsnap2, Nipsnap3a, Nipsnap3b, Nisch, Nit1,
Nit2, Nkain1, Nkain2, Nkain4, Nkap, Nkapd1, Nkapl, Nkd1, Nkd2, Nkg7, Nkiras1, Nkiras2, Nkrf, Nktr, Nkx1-1, Nkx1-2, Nkx2-1, Nkx2-2, Nkx2-9, Nkx3-2, Nkx6-2, Nkx6-3, Nle1, Nlgn2, Nlk,
Nln, Nlrc3, Nlrc4, Nlrc5, Nlrp10, Nlrp12, Nlrp1a, Nlrp1b, Nlrp3, Nlrp5, Nlrx1, Nmbr, Nmd3, Nme1, Nme2, Nme3, Nme4, Nme5, Nme6, Nme7, Nme8, Nme9, Nmi, Nmnat1, Nmnat2,
Nmnat3, Nmral1, Nmrk1, Nmrk2, Nmt1, Nmt2, Nmu, Nmur1, Nmur2, Nnat, Nnmt, Nnt, Noa1, Noazfp, Nob1, Nobox, Noc2l, Noc3l, Noc4l, Noct, Nod1, Nod2, Nodal, Nog, Nol10,
Nol11, Nol12, Nol3, Nol4, Nol4l, Nol6, Nol7, Nol8, Nol9, Nolc1, Nom1, Nomo1, Nono, Nop10, Nop14, Nop16, Nop2, Nop53, Nop56, Nop58, Nop9, Nopchap1, Nos1, Nos1ap, Nos2,
Nos3, Nosip, Nostrin, Notch1, Notch3, Notch4, Notum, Nova2, Nox1, Nox4, Noxa1, Noxo1, Noxred1, Npas2, Npat, Npb, Npbwr1, Npc1, Npc2, Npcd, Npdc1, Npepl1, Npepps, Npffr2, Nphp1,
Nphp3, Nphp4, Nphs1, Nphs2, Npl, Nploc4, Npm1, Npm3, Npnt, Nppb, Nppc, Npr1, Npr2, Npr3, Nprl2, Nprl3, Npsr1, Nptn, Nptx2, Nptxr, Npy, Npy1r, Npy2r, Npy5r, Nqo1,
Nqo2, Nr0b2, Nr1d1, Nr1d2, Nr1h2, Nr1h3, Nr1h4, Nr1h5, Nr1i2, Nr2c1, Nr2c2, Nr2c2ap, Nr2e1, Nr2e3, Nr2f2, Nr2f6, Nr3c1, Nr3c2, Nr4a1, Nr4a2, Nr4a3, Nr5a1, Nr5a2, Nr6a1, Nradd,
Nrap, Nrarp, Nras, Nrbf2, Nrbp1, Nrbp2, Nrdc, Nrde2, Nrep, Nrf1, Nrg2, Nrg4, Nrgn, Nrip1, Nrip3, Nrl, Nrm, Nrn1, Nrn1l, Nrp1, Nrp2, Nrros, Nrtn, Nrxn1, Nrxn2,
Nrxn3, Nsa2, Nsd1, Nsd2, Nsd3, Nsdhl, Nsf, Nsfl1c, Nsl1, Nsmaf, Nsmce1, Nsmce2, Nsmce3, Nsmce4a, Nsmf, Nsrp1, Nsun2, Nsun3, Nsun4, Nsun5, Nsun6, Nsun7, Nt5c, Nt5c1a, Nt5c2,
Nt5c3, Nt5c3b, Nt5dc1, Nt5dc2, Nt5dc3, Nt5e, Nt5el, Nt5m, Ntan1, Ntaq1, Ntf3, Ntf5, Nthl1, Ntm, Ntmt1, Ntmt2, Ntn1, Ntn3, Ntn5, Ntng1, Ntng2, Ntpcr, Ntrk1, Ntrk2, Ntrk3,
Nuak1, Nuak2, Nub1, Nubp1, Nubp2, Nubpl, Nucb1, Nucb2, Nucks1, Nucleolin, Nudc, Nudcd1, Nudcd2, Nudcd3, Nudt1, Nudt12, Nudt13, Nudt14, Nudt16, Nudt16l1, Nudt17, Nudt18, Nudt19, Nudt2, Nudt21,
Nudt22, Nudt3, Nudt4, Nudt5, Nudt6, Nudt7, Nudt8, Nudt9, Nuf2, Nufip1, Nufip2, Nuggc, Numa1, Numb, Numbl, Nup107, Nup133, Nup153, Nup155, Nup160, Nup188, Nup205, Nup210, Nup214, Nup35,
Nup37, Nup42, Nup43, Nup50, Nup50l, Nup54, Nup58, Nup62cl, Nup85, Nup88, Nup93, Nupr1, Nupr2, Nus1, Nusap1, Nutf2, Nutm1, Nutm2, Nvl, Nwd1, Nwd2, Nxf1, Nxf7, Nxn, Nxnl2,
Nxpe2, Nxpe3, Nxpe5, Nxph1, Nxph2, Nxph3, Nxph4, Nxt1, Nxt2, Nyap1, Nynrin, Nyx, Oacyl, Oaf, Oard1, Oas1a, Oas1b, Oas1c, Oas1f, Oas1g, Oas1h, Oas2, Oas3, Oasl1, Oasl2,
Oat, Oaz1, Oaz2, Oaz3, Obi1, Obox3, Obscn, Obsl1, Oca2, Ocel1, Ociad1, Ociad2, Ocln, Ocstamp, Odad1, Odad2, Odad3, Odad4, Odam, Odaph, Odc1, Odf2, Odf2l, Odr4, Ofcc1,
Ofd1, Oga, Ogdh, Ogdhl, Ogfod1, Ogfod2, Ogfod3, Ogfr, Ogfrl1, Ogg1, Ogn, Ogt, Oip5, Oit3, Ola1, Olfm1, Olfm2, Olfm3, Olfm4, Olfml1, Olfml2b, Olfml3, Olig1, Olig2, Olr1,
Oma1, Omg, Omp, Onecut1, Onecut2, Onecut3, Ooep, Oog4, Oosp1, Opa1, Opa3, Opalin, Opcml, Ophn1, Oplah, Opn1sw, Opn3, Opn5, Oprk1, Oprl1, Oprm1, Optc, Optn, Or10a3b, Or10a3n,
Or10aa1, Or10aa3, Or10ab4, Or10ac1, Or10ad1b, Or10ag53, Or10ag58, Or10ah1-ps1, Or10al2, Or10al3, Or10al5, Or10al7, Or10d5j, Or10g1b, Or10g3, Or10g3b, Or10g9, Or10j27, Or10j3b, Or10n1, Or10q1, Or10q3, Or10s1, Or10v9, Or10w1,
Or11g24, Or11g7, Or11h23, Or11i1, Or12d12, Or12j2, Or12j3, Or13a20, Or13a22, Or13a27, Or13c25, Or13c3, Or13c7b, Or13e8, Or13j1, Or14a259, Or14a260, Or1ab2, Or1ad6, Or1e17, Or1e19, Or1e1c, Or1p1c, Or1r1, Or1x2,
Or2a20, Or2a25, Or2ag2b, Or2at4, Or2av9, Or2b11, Or2b6, Or2b7, Or2d3b, Or2f1b, Or2f2, Or2g7, Or2h2b, Or2h2c, Or2j3, Or2l13b, Or2o1, Or2t35, Or2t43, Or2t45, Or2w2, Or2y1, Or2y11, Or2z8, Or3a1d,
Or3a4, Or4a15, Or4a39, Or4a70, Or4a74, Or4a77, Or4a79, Or4b13, Or4c102, Or4c103, Or4c108, Or4c118, Or4c119, Or4c123, Or4c126, Or4c127, Or4c15b, Or4c35, Or4d5, Or4e2, Or4f52, Or4k37, Or4l15, Or4p21, Or51a6,
Or51a8, Or51af1, Or51i2, Or51k1, Or51r1, Or52ae9, Or52b1, Or52b2, Or52b3, Or52b4, Or52h2, Or52j3, Or52l1, Or52r1, Or52w1, Or52x1, Or55b4, Or56a4, Or56a41, Or56a42, Or56b34, Or5ac15, Or5ac25, Or5af1, Or5af2,
Or5ak23, Or5ap2, Or5aq1b, Or5au1, Or5b21, Or5bw2, Or5d45, Or5d46, Or5d47, Or5k1, Or5k8, Or5m9b, Or5p51, Or5p52, Or5p54, Or5p72, Or5p78, Or5p79, Or5v1, Or5w20, Or6b2b, Or6b9, Or6c1, Or6c207, Or6c215,
Or6c219, Or6c3b, Or6c5, Or6c6, Or6c74, Or6c8, Or6c8b, Or6k2, Or6k4, Or6p1, Or7c19, Or7e165, Or7g16, Or7g21, Or7g31, Or7g33, Or8b12c, Or8b36, Or8b37, Or8b39, Or8b3b, Or8b44, Or8b46, Or8b55, Or8c11,
Or8c9, Or8d6, Or8g23, Or8g28, Or8g37, Or8g51, Or8g52, Or8h9, Or8k16, Or8k21, Or8k30, Or8s16, Or8u10, Or8u8, Or8u9, Or9a4, Or9a7, Or9e1, Or9g4, Or9g8, Orai1, Orai2, Orai3, Orc1, Orc2,
Orc3, Orc4, Orc5, Orc6, Orm1, Orm2, Ormdl1, Ormdl2, Ormdl3, Os9, Osbp, Osbp2, Osbpl10, Osbpl11, Osbpl1a, Osbpl2, Osbpl3, Osbpl5, Osbpl6, Osbpl7, Osbpl8, Osbpl9, Oscar, Oscp1, Oser1,
Osgep, Osgepl1, Osgin1, Osgin2, Osm, Osmr, Osr2, Ost4, Ostc, Ostf1, Ostm1, Ostn, Otc, Otoa, Otof, Otol1, Otop1, Otop2, Otor, Otos, Otp, Otub1, Otub2, Otud1, Otud3,
Otud4, Otud5, Otud6a, Otud6b, Otud7b, Otulin, Otulinl, Otx1, Ovca2, Ovgp1, Ovol1, Ovol2, Oxa1l, Oxct1, Oxgr1, Oxld1, Oxnad1, Oxr1, Oxsm, Oxsr1, Oxt, Oxtr, P2rx1, P2rx3, P2rx4,
P2rx5, P2rx6, P2rx7, P2ry1, P2ry10b, P2ry12, P2ry13, P2ry14, P2ry2, P2ry6, P3h1, P3h3, P3h4, P4ha1, P4ha2, P4ha3, P4hb, P4htm, Pa2g4, Pabir1, Pabir2, Pabpc1, Pabpc1l, Pabpc4, Pabpn1,
Pabpn1l, Pacc1, Pacrg, Pacrgl, Pacs1, Pacs2, Pacsin1, Pacsin2, Pacsin3, Padi2, Paf1, Pafah1b1, Pafah1b2, Pafah1b3, Pafah2, Pag1, Pagr1a, Pagr1b, Pah, Paics, Paip1, Paip2, Paip2b, Pak1, Pak1ip1,
Pak2, Pak3, Pak4, Pak6, Pakap, Palb2, Pald1, Palld, Palm, Palm3, Pals1, Pals2, Pam, Pam16, Pamr1, Pan2, Pan3, Pank1, Pank2, Pank3, Pank4, Panx1, Panx2, Panx3, Paox
